# gastric cardia adenocarcinoma

Organism: Drosophila melanogaster
Source: Alliance of Genome Resources disease annotations
Evidence codes: IEA electronic annotation

Associated genes (1):
- XRCC1 (XRCC1): implicated via orthology, IEA based on XRCC1 (Hsa)

Identifier: DOID:6271
Synonyms: adenocarcinoma of cardia of stomach; adenocarcinoma of gastric cardia
Parent terms: is a gastric adenocarcinoma; is a gastric cardia carcinoma
